Organism: Homo sapiens
Source: DGIdb

Targets (12):
- KAT2A (lysine acetyltransferase 2A): DTC
- VDR (vitamin D receptor): DTC
- KDM4A (lysine demethylase 4A): DTC
- EHMT2 (euchromatic histone lysine methyltransferase 2): DTC
- NPSR1 (neuropeptide S receptor 1): DTC
- KDM4E (lysine demethylase 4E): DTC
- ADRB2 (adrenoceptor beta 2): DTC
- BAZ2B (bromodomain adjacent to zinc finger domain 2B): DTC
- APOBEC3G (apolipoprotein B mRNA editing enzyme catalytic subunit 3G): DTC
- PLK1 (polo like kinase 1): DTC
- ATXN2 (ataxin 2): DTC
- ADAMTSL4-AS1 (ADAMTSL4 antisense RNA 1): DTC

Compound: NSC-71033
